Relations of Saccharomyces cerevisiae STF1 in curated interaction databases, through Pathway Commons

STF1 interacts with COQ9 (BioGRID) [PMID 28539364]; NAB2 (BioGRID) [PMID 19840948]; SLF1 (BioGRID) [PMID 22271760]; SPC24 (BioGRID) [PMID 22875988].